Gene list: MDA-MB-468
Species: Homo sapiens
Database: Enrichr library DepMap CRISPR GeneDependency CellLines 2023
Set type: genes whose CRISPR knockout reduces the fitness of a cancer cell line
Resource: https://depmap.org/

Genes (404):
CDIN1, NDUFB5, RASA4, ASNS, DUXA, PPCDC, PRORP, C18ORF21, COQ2, REV1, OR2L5, NARS2, VCL, MRPL42, POLE3, MRPL12, MRPL14, ITGAV, RPL15, LIPT1, OXSM, USE1, MLX, MRPS7, NANS,
ENO1, NPEPPS, DARS2, RPL13A, UQCC2, INTS15, ARHGAP29, NDUFB4, IMPDH2, MRPL28, VPS4B, DDX28, ITGB5, RABIF, PNKP, KDM8, QRSL1, PARVA, ATXN10, LTB4R, ELOF1, STN1, NPM1, CXADR, GLRX5,
GATB, DLST, CHTF8, TRIM43, EIPR1, ATIC, TRMT10C, INTS4, TEFM, NDUFB1, RCC1L, ATP5MG, MRPS27, GET1, YWHAZ, RPIA, NFATC2IP, DNAJC19, SCG5, COIL, MRM3, NCOA4, ADAT2, FLII, THOC6,
RPSA, OST4, STAMBP, MRPL46, DHX30, LIAS, LARS2, VPS16, TAF1D, NCKAP1, TWNK, AQP7, IDH3A, FBLIM1, INTS10, WARS2, UQCRB, ATP5ME, NSMCE4A, CTC1, RPL35A, POLR1G, RGP1, ZC3H13, COA6,
ANKH, MRPS31, NUP35, MRPL51, NDUFS1, EMC4, ORC2, NDE1, BCS1L, MRM2, BIRC6, SSBP1, HNRNPA1L2, PTCD1, SSBP3, MAML1, MED7, CCNB1IP1, HSBP1, LLPH, EFR3A, NDUFA9, ALG8, NSMCE1, MRPL44,
RPL23A, UAP1, MIX23, CMC1, ARHGEF5, AZIN1, METTL17, SEC62, RPL36A, UBE2S, EXOC8, HIGD2A, KIFBP, SEPSECS, PALB2, SDHB, TEN1, RPL21, FCGR1A, EDC4, SPMAP1, TGIF1, MRPL48, COXFA4, ADSS2,
POLE4, GART, MRPS25, MRPL13, WDR26, SPATA31A3, MICOS10, METTL1, LRRC57, PMVK, RBM18, CIRSR, TIMM8A, GNB1, SDHA, KRTAP21-1, KIF14, FOXD4L5, DNLZ, MBTPS2, MRPS2, MTHFD1, MRPL40, PARS2, TPRKB,
FPGS, MARCHF5, TUFM, POT1, POTEH, NDUFB8, GNB2, ZNF658, SPMIP6, SEC23B, MRPL58, TMEM41B, HIKESHI, RTRAF, EMC2, UMPS, MRPL2, C9orf78, MRPS18B, TKT, HSPA14, PTK2, NDUFS7, ERCC6L, MTIF2,
NAA35, SNRPD3, ALDH18A1, TM2D2, LRRC37A3, PDCL, MRPS35, BRD2, TSEN34, COG4, RARS2, BET1, MRPS28, MRPL54, LST1, NDUFA2, RAB10, ESCO2, STXBP3, XRCC2, VEZT, PFAS, PLA2G12A, RPL6, COX6C,
SEPHS2, LCE2C, CNN2, ARF1, HSF1, MRPL11, SLC31A1, UBA6, CHKA, WDR36, MRPL18, KCNA10, MTRF1L, AGAP9, RNASEH2C, MRPL16, EXTL1, C19orf25, CAMLG, RPL7L1, EXOC7, SMG1, SPICE1, KRTAP17-1, NSUN4,
CIT, MRPL9, SPRR1B, CAD, EMC1, POC1A, CYC1, ANKRD49, FLOT1, RPS2, KATNB1, RAB7A, RMI2, CHTOP, GTPBP8, STX4, ERAL1, MRPL47, COX5B, ILK, ZNF593, EARS2, MRPL50, NDUFS2, RFK,
PDCD5, VPS52, NDUFA5, CCDC12, CTAGE9, GNG5, FERMT2, RRN3, TSC22D2, LCE1F, MRPL20, MRPL23, POLG, AARS2, SPATA31A7, SLC4A7, COX15, CCDC51, PRR7, LEMD2, FIS1, NAMPT, MRPL15, MRPL17, PFDN4,
MAEA, CEP131, GOLGA8N, TACC3, DMXL1, CASC3, PRPF39, NGRN, POLR3D, COX4I1, THRAP3, TEAD3, ORC3, ALG10B, PRKCSH, UQCR10, AIFM1, ARMC5, CIP2A, FARS2, KRTCAP2, NDUFB2, OLFML3, FANCM, RHOA,
HSD17B10, UBE2G2, MRPS6, LCE1B, COASY, EGR2, OR4K1, VPS54, RGPD4, E2F3, TOX4, ARF6, UQCC1, HSP90AA1, UQCC3, HUS1, RNASEH2A, CWC25, GFM1, STARD7, PDCL3, MRPL24, STRIP1, TAFAZZIN, RAD51B,
ODF1, GNPNAT1, KCTD10, DLD, RPUSD4, PXN, MCMBP, ENDOG, YEATS2, TRUB2, NDUFV1, STT3A, MRPS26, SLC39A10, FAAP24, INTS13, UQCRQ, WDR86, AUP1, EEFSEC, TMEM242, FKBP9, IPPK, UBALD2, WDR70,
C1QBP, KRT8, DCP2, COX10, COP1, MAL, BLM, DPM1, MMGT1, INTS14, RPS10, NOSIP, EEF1A1, MRPS33, RNF40, FH, ADAT3, MPI, VPS45, BRAT1, NSMCE2, DNAJA1, DOLK, TFB1M, FAF2,
NUTM2A, JMJD6, COA3, MRE11
